Organism: Mus musculus
Source: MSigDB 2026.2.Mm, GO molecular function

Members (7):
- Hba-a1 (hemoglobin alpha, adult chain 1)
- Hba-x (hemoglobin X, alpha-like embryonic chain in Hba complex)
- Hbb-bh1 (hemoglobin Z, beta-like embryonic chain)
- Hbb-bs (hemoglobin, beta adult s chain)
- Hbb-y (hemoglobin Y, beta-like embryonic chain)
- Mb (myoglobin)
- Ngb (neuroglobin)

Gene list: GOMF_OXYGEN_CARRIER_ACTIVITY
oxygen carrier activity
Exact source: GO:0005344
